Organism: Mus musculus
Source: Gene Ontology annotations
Aspect: biological process
Evidence codes: IMP mutant phenotype

Genes annotated directly (3):
- Pax2 (paired box 2): involved in, IMP PMID:17047028
- Agtr2 (angiotensin II receptor, type 2): involved in, IMP PMID:18607644
- Ret (ret proto-oncogene): involved in, IMP PMID:17047028

GO term: positive regulation of metanephric glomerulus development
Any process that increases the rate, frequency or extent of metanephric glomerulus development, the progression of the metanephric glomerulus over time from its initial formation until its mature state. The metanephric glomerulus is a capillary tuft surrounded by Bowman's capsule in nephrons of the vertebrate kidney, or metanephros.
Identifier: GO:0072300
Parent terms: is a positive regulation of metanephros development; is a regulation of metanephric glomerulus development; is a positive regulation of glomerulus development
Regulates: positively regulates metanephric glomerulus development
